Structure: anal depressor muscle (part 2 of 2)
Species: Caenorhabditis elegans
Database: WormBase anatomy annotations
Description: a single, H-shaped cell which lies just above the anus and connects the roof of the anal canal to the dorsal bodywall; its contractions act to increase the size of the anal opening by lifting the roof of the rectum and hence facilitate expulsion of intestinal contents.
Identifier: WBbt:0004292
Parent terms: is a enteric muscle

Genes expressed here: enriched, WBPaper00061340; WBPaper00065841, continued:
- Y106G6D.4 (Protein kinase domain-containing protein)
- B0403.3 (uncharacterized protein)
- C17H11.1 (G-protein coupled receptors family 1 profile domain-containing protein)
- spp-15 (Saposin B-type domain-containing protein)
- asd-2 (K Homology domain-containing protein;RNA-binding protein asd-2)
- ncx-2 (Calx-beta domain-containing protein;Sodium/calcium exchanger membrane region domain-containing protein)
- Y47H10A.4 (Decapping nuclease)
- B0303.16 (uncharacterized protein)
- E04F6.10 (uncharacterized protein)
- ccg-1 (Conserved Cysteine/Glycine domain protein)
- test-1 (Thyroglobulin type-1 domain-containing protein)
- lbp-1 (Fatty acid-binding protein homolog 1)
- F44B9.2 (uncharacterized protein)
- pxn-1 (Peroxidasin homolog pxn-1)
- hot-5 (Homolog of Odr-2 (Two))
- C32E12.4 (Ubiquitin carboxyl-terminal hydrolase)
- T19D2.3 (uncharacterized protein)
- C46C11.3 (uncharacterized protein)
- spig-12 (BHLH domain-containing protein)
- bgal-1 (Beta-galactosidase)
- lin-17 (Frizzled-4)
- pat-10 (EF-hand domain-containing protein)
- Y57G11C.40 (DUF19 domain-containing protein)
- C15C8.6 (Serpentine Receptor, class Z)
- F52D10.2 (PID domain-containing protein)
- K07E8.6 (Cdc37 Hsp90 binding domain-containing protein)
- sup-9 (Two pore potassium channel protein sup-9)
- unc-105 (Degenerin-like protein unc-105)
- F54F12.2 (DUF1980 domain-containing protein;PGG domain-containing protein)
- txt-14 (transcellular chaperone signaling (x)cross tissue)
- Y82E9BR.20 (Type I toxin-antitoxin system SymE family toxin)
- F36F2.1 (Actin-binding Rho-activating protein)
- npr-39 (G-protein coupled receptors family 1 profile domain-containing protein)
- K08C7.7 (F-box domain-containing protein)
- B0310.1 (uncharacterized protein)
- W03G11.3 (Putative alpha-L-fucosidase)
- F10G8.8 (PH domain-containing protein)
- F35A5.1 (Titin-like)
- R11G10.3 (Serpentine Receptor, class Z)
- F40H6.5 (Putative uncharacterized protein F40H6.5)
- ikb-1 (Death domain-containing protein)
- ZC247.2 (DUF4704 domain-containing protein)
- hsp-12.3 (SHSP domain-containing protein)
- C14B4.2 (Fmp27_GFWDK domain-containing protein)
- C43C3.4 (Penicillin-binding protein)
- pfn-3 (Profilin-3)
- plag-15 (PhosphoLipase A2 Group)
- T23E7.2 (Aggrecan core protein;Fibronectin type-III domain-containing protein;Glycosyltransferase;Rab-GAP TBC domain-containing protein;uncharacterized protein)
- nrf-5 (Nose resistant to fluoxetine protein 5)
- tni-1 (Troponin I 1)
- ncs-3 (EF-hand domain-containing protein)
- dbd-10 (DB domain-containing protein)
- far-1 (Fatty-acid and retinol-binding protein 1)
- F35D11.1 (Protein quiver)
- gei-15 (GEX Interacting protein)
- R07E4.1 (Fibronectin type-III domain-containing protein)
- F19F10.3 (DUF4440 domain-containing protein)
- ttr-10 (Transthyretin-like family protein)
- anmt-3 (Nicotinamide N-methyltransferase-like)
- C49A1.10 (MARVEL domain-containing protein)
- H12D21.9 (uncharacterized protein)
- Y59C2A.1 (Peptidase M14 domain-containing protein)
- R02E4.2 (uncharacterized protein)
- F36F2.2 (uncharacterized protein)
- kqt-1 (Potassium voltage-gated channel subfamily KQT member 5)
- F35B3.7 (Leucine-rich repeat-containing protein)
- anmt-2 (Nicotinamide N-methyltransferase)
- Y57G7A.11 (Immunity protein 50)
- mup-2 (Troponin T)
- tmd-2 (Tropomodulin)
- tsp-8 (Tetraspanin)
- F49F1.14 (Membrane protein UL56)
- T05A7.13 (DUF38 domain-containing protein)
- K11D12.11 (BPTI/Kunitz inhibitor domain-containing protein)
- insc-1 (Protein inscuteable homologue C-terminal domain-containing protein)
- B0379.1 (uncharacterized protein)
- lin-12 (lin-12/Notch intracellular domain)
- cyp-33C12 (CYtochrome P450 family)
- col-90 (Putative cuticle collagen 90)
- Y102E9.5 (uncharacterized protein)
- nssp-85 (Protein quiver)
- T01E8.1 (F-box domain-containing protein)
- F37H8.5 (GILT-like protein F37H8.5)
- etr-1 (RRM domain-containing protein)
- lgc-35 (Gamma-aminobutyric acid receptor subunit beta)
- cor-1 (Coronin-like protein cor-1)
- K11D12.7 (BPTI/Kunitz inhibitor domain-containing protein)
- ttr-6 (Transthyretin-like family protein)
- pqn-48 (Prion-like-(Q/N-rich)-domain-bearing protein)
- clc-3 (CLaudin-like in Caenorhabditis)
- him-4 (EGF-like domain-containing protein;Ig-like domain-containing protein)
- Y45F10B.13 (Chitin-binding type-2 domain-containing protein)
- act-3 (Actin-3)
- frm-2 (Moesin/ezrin/radixin homolog 1)
- mlc-2 (Myosin regulatory light chain 2)
- unc-93 (Putative potassium channel regulatory protein unc-93)
- clik-3 (CaLponIn-liKe proteins)
- Y73F8A.26 (Leprecan-like alpha-helical domain-containing protein)
- nmur-3 (G-protein coupled receptors family 1 profile domain-containing protein)
- far-2 (Fatty-acid and retinol-binding protein 2)
- F01F1.3 (MIF4G domain-containing protein)
- slc-9B.1 (Cation/H+ exchanger transmembrane domain-containing protein)
- zig-1 (Zwei Ig domain protein zig-1)

Genes expressed here: enriched, WBPaper00061340 (132):
- F41E6.7 (uncharacterized protein)
- H10D18.5 (DUF7153 domain-containing protein)
- klp-11 (Kinesin-like protein)
- gfi-1 (ET module)
- W05B10.4 (Ras-associating domain-containing protein)
- unc-24 (Band 7 domain-containing protein)
- strl-1 (START domain-containing protein;Steroidogenic acute regulatory-like protein 1)
- mca-1 (Plasma membrane calcium-transporting ATPase mca-1)
- ccb-1 (Guanylate kinase/L-type calcium channel beta subunit domain-containing protein)
- fum-1 (putative fumarate hydratase, mitochondrial)
- M110.3 (E3 ubiquitin-protein ligase MARCHF5)
- ire-1 (Serine/threonine-protein kinase;non-specific serine/threonine protein kinase)
- T07D3.9 (HotDog ACOT-type domain-containing protein)
- mab-5 (Homeobox protein mab-5)
- F22E12.3 (ShKT domain-containing protein)
- R02D1.2 (Phenazine biosynthesis-like domain-containing protein)
- Y47G6A.15 (DUF148 domain-containing protein)
- C01C4.3 (Protein kinase domain-containing protein;Putative serine/threonine-protein kinase C01C4.3)
- fbxc-29 (F-box C protein)
- zyx-1 (Zyxin)
- ocr-1 (ANK_REP_REGION domain-containing protein;Ion transport domain-containing protein)
- ZC487.2 (G_PROTEIN_RECEP_F1_2 domain-containing protein)
- T01B4.3 (DUF4604 domain-containing protein)
- cpg-3 (Chondroitin proteoglycan 3)
- sra-10 (Serpentine receptor class alpha-10)
- sru-9 (Serpentine Receptor, class U)
- lin-18 (Inactive tyrosine-protein kinase RYK)
- clec-233 (C-type lectin domain-containing protein)
- cyp-23A1 (CYtochrome P450 family)
- npr-28 (G-protein coupled receptors family 1 profile domain-containing protein)
- spon-1 (Spondin-1)
- H01G02.3 (Activin_recp domain-containing protein)
- Y106G6D.3 (Myb-like protein X)
- Y60A3A.21 (Conserved secreted protein)
- C32D5.4 (uncharacterized protein)
- spig-7 (Secreted RxLR effector peptide protein)
- slo-1 (BK channel;Calcium-activated potassium channel slo-1)
- mig-2 (Ras-related C3 botulinum toxin substrate 1;Signal recognition particle protein)
- srh-30 (Serpentine Receptor, class T)
- gly-18 (GLYcosylation related)
- F13G3.10 (Nascent polypeptide-associated complex subunit alpha-like UBA domain-containing protein)
- T06F4.1 (uncharacterized protein)
- F08F3.1 (uncharacterized protein)
- hsp-25 (SHSP domain-containing protein)
- mec-1 (BPTI/Kunitz inhibitor domain-containing protein;CRE-MEC-1 protein;Papilin)
- T23B5.3 (C3H1-type domain-containing protein;Coiled-coil domain-containing protein)
- Y70C5C.1 (Insulin-degrading enzyme)
- vab-9 (Transmembrane protein 47)
- F20H11.1 (Differentially expressed in FDCP 8 homolog)
- timm-17B.2 (Translocase, Inner Mitochondrial Membrane)
- Y37E11B.2 (Enhancer of polycomb homolog 1-like)
- R05F9.7 (Serpentine Receptor, class E (Epsilon))
- vab-23 (C4H2-type domain-containing protein)
- gst-40 (Glutathione S-transferase)
- F07A11.4 (Ubiquitin carboxyl-terminal hydrolase;ubiquitinyl hydrolase 1)
- Y44A6C.1 (F-box C protein)
- fut-6 (Alpha-(1,3)-fucosyltransferase fut-6)
- pmk-3 (Mitogen-activated protein kinase pmk-3;mitogen-activated protein kinase)
- twk-17 (Potassium channel domain-containing protein)
- F39H12.3 (RIIa domain-containing protein)
- hsp-12.2 (Heat shock protein Hsp-12.2)
- M110.10 (Small integral membrane protein 15)
- F19C7.3 (F-box domain-containing protein)
- unc-2 (Voltage-dependent calcium channel type A subunit alpha-1)
- K05B2.2 (RAB6-interacting golgin;Ras-associating domain-containing protein)
- srd-33 (Serpentine receptor class delta-33)
- Y44A6D.3 (Brinker DNA-binding domain-containing protein)
- H09F14.1 (G-protein coupled receptors family 1 profile domain-containing protein)
- R12B2.8 (ORF6)
- C07A9.9 (uncharacterized protein)
- K01A11.1 (Spaetzle domain-containing protein)
- ags-3 (Activator of G protein signaling;TPR_REGION domain-containing protein;Tetratricopeptide repeat protein 28)
- dyc-1 (Dystrophin-like protein 1)
- lgc-30 (Neurotransmitter-gated ion-channel ligand-binding domain-containing protein)
- F46H5.3 (putative arginine kinase F46H5.3)
- C08G9.1 (Activin_recp domain-containing protein)
- W05F2.6 (RRM domain-containing protein)
- ZK1073.2 (uncharacterized protein)
- C08F1.8 (G_PROTEIN_RECEP_F1_2 domain-containing protein)
- F49E10.4 (Mitochondria-eating protein)
- nssp-56 (Neuropeptide-Like Protein)
- C49C8.2 (TMhelix containing protein)
- C08F1.12 (Serpentine Receptor, class T)
- F42E11.3 (Brp/Blh family beta-carotene 15,15'-monooxygenase)
- praf-3 (PRA1 family protein)
- chtb-3 (EB domain-containing protein)
- T22C1.1 (UBR-type domain-containing protein)
- F16B12.1 (CUB domain-containing protein)
- ZC247.1 (63 kDa sperm flagellar membrane protein)
- ddr-1 (Discoidin domain-containing receptor A)
- ptp-4A2 (TYR_PHOSPHATASE_2 domain-containing protein)
- fipr-20 (FIP (Fungus-Induced Protein) Related)
- trx-4 (Thioredoxin)
- phac-1 (Phosphatase and actin regulator 2)
- F54D5.17 (uncharacterized protein)
- F08G5.3 (BMERB domain-containing protein;Mnd1 domain-containing protein)
- nlp-80 (Neuropeptide-Like Protein)
- pign-1 (GPI ethanolamine phosphate transferase 1)
- ric-7 (CRAL-TRIO domain-containing protein;DUF1336 domain-containing protein;uncharacterized protein)
- lact-7 (Beta-lactamase-related domain-containing protein)
- dip-2 (AMP-dependent synthetase/ligase domain-containing protein;DMAP1-binding domain-containing protein)
- M60.4 (MARVEL domain-containing protein)
- Y72A10A.1 (F-box domain-containing protein;F-box/FBD/LRR-repeat protein;FBD domain-containing protein)
- sqv-3 (Xylosylprotein 4-beta-galactosyltransferase)
- nhr-101 (Nuclear Hormone Receptor family)
- Y66C5A.1 (Phage protein)
- cab-1 (Protein cab-1)
- tent-5 (polynucleotide adenylyltransferase)
- bus-1 (Acyltransferase)
- R06A10.4 (Protein kinase domain-containing protein)
- C01G6.2 (uncharacterized protein)
- F21C10.3 (CX domain-containing protein)
- hot-7 (Homolog of Odr-2 (Two))
- F36F2.8 (EB domain-containing protein)
- nlp-45 (Neuropeptide-Like Protein)
- fbxb-44 (F-box domain-containing protein)
- C13F10.1 (50S ribosomal protein L6)
- K08C9.5 (F-box associated domain-containing protein)
- srh-177 (Serpentine Receptor, class H)
- W08A12.3 (uncharacterized protein)
- glc-2 (Glutamate-gated chloride channel subunit beta)
- madd-2 (E3 ubiquitin-protein ligase TRIM9)
- ddo-3 (D-aspartate oxidase 3)
- sri-62 (Serpentine Receptor, class I)
- B0563.8 (uncharacterized protein)
- lea-1 (Plant Late Embryo Abundant (LEA) related)
- M03A8.3 (TLDc domain-containing protein)
- prkl-1 (LIM zinc-binding domain-containing protein)
- elli-1 (Enlarged germline granules protein 1)
- Y97E10AR.4 (SPK domain-containing protein)
- C12D12.3 (BI1-like protein)
- pigu-1 (GPI transamidase component GAB1)

Genes expressed here: enriched, WBPaper00065841 (304):
aak-1, abts-2, abu-14, acr-15, acs-16, anmt-1, anr-24, asp-4, B0024.3, B0207.10, B0545.4, bed-3, best-26, C02F4.11, C02F4.4, C03A3.1, C03H5.5, C05D9.3, C06G3.3, C07E3.9, C08F1.11, C08F1.13, C09D4.2, C24A8.5, C24D10.49,
C25A8.2, C26C6.4, C28G1.2, C30G4.4, C34F6.5, C35A5.6, C38C3.4, C38C5.1, C45E1.5, C46G7.2, C48E7.6, C50E3.6, C50F4.9, C53B7.2, C53B7.3, C56A3.10, C56G2.4, calm-1, calu-1, cex-1, che-13, chhy-1, cht-3, chtb-1, chts-1,
clec-149, clhm-1, cln-3.3, cng-1, cof-2, col-68, cpg-8, cpg-9, cpl-1, cpna-1, csq-1, ctsa-1.1, cup-16, D1046.4, D1054.9, D1086.12, dbl-1, dct-15, dhc-3, dhcr-7, dhrr-1, dml-1, dnsn-1, duo-2, dyla-1,
E04F6.9, EGAP1.5, egas-3, egl-2, F01F1.11, F08F3.10, F09D12.2, F09E5.10, F14F9.5, F15D4.5, F15G9.2, F15H9.8, F21C10.7, F21D5.3, F22E12.1, F25E2.2, F25H2.3, F26A3.5, F26D11.4, F28H1.4, F31D5.7, F32A5.4, F33C8.4, F38A5.22, F38E11.6,
F38E9.1, F40F8.5, F41B4.1, F41G4.7, F41G4.8, F42G10.1, F44A2.5, F44G4.6, F46B6.9, F46C5.6, F47B10.8, F49E2.2, F53A3.1, F53F1.6, F54D5.24, F56D6.16, F56D6.17, F58A3.4, F58H10.1, F59B2.11, fat-1, fbxl-4, fbxl-5, fhod-1, fkb-4,
fkb-5, flp-10, frpr-17, glb-13, glb-17, gldi-9, gsto-2, gsto-3, gut-2, heh-1, him-10, hlh-10, hsp-12.6, hum-7, idhg-2, ins-22, inx-18, inx-3, itr-1, K01A2.3, K01A2.4, K02F3.9, K06A9.2, K08C7.6, lad-2,
lam-1, lam-2, lbp-2, lec-5, lect-2, let-268, lev-9, lgc-56, lin-29, lin-39, linc-16, linc-17, linc-64, lys-3, M02D8.5, M03B6.5, M03D4.4, M05B5.3, M05D6.9, M110.13, mab-3, mam-4, mec-5, mfsd-8.2, mig-18,
mlck-1, mnp-1, moc-5, mtcl-1, mxt-1, ncs-1, ncs-4, ncs-7, nep-13, nep-18, nhr-250, nhr-275, nlp-61, npr-36, nssp-87, oac-21, oig-4, pcyt-2.2, perm-2, perm-4, phy-2, pin-2, polq-1, ppat-1, pqn-22,
pqn-29, pqn-42, pqn-52, pqn-62, ptr-24, pxn-2, R01E6.2, R03E9.2, R04B3.2, R11G1.7, R13H4.2, R151.1, rga-4, sdz-21, sdz-8, sel-15, set-20, set-27, set-30, sma-6, smrn-1, sod-5, spc-2, spia-1, srb-16,
srg-39, srh-7, srh-78, sri-22, sri-63, srr-5, srsx-40, sto-5, T03G11.9, T03G6.3, T05E11.9, T05H10.4, T13C2.3, T14B4.9, T16A9.3, T24B8.4, T27A10.6, T28A11.17, tag-273, tag-275, tmc-2, tmem-24, try-14, ttn-1, ttr-35,
ttr-36, twk-24, twk-8, unc-22, unc-49, unc-59, unc-60, unc-62, unc-82, W01C9.1, W03A5.1, W03A5.2, W04A8.4, W05F2.4, W06A7.2, W06F12.2, W08D2.13, W09D6.5, Y17D7B.7, Y17D7C.1, Y17D7C.4, Y17D7C.6, Y24F12A.3, Y32F6A.5, Y38F1A.1,
Y43F8B.1, Y43F8B.11, Y43F8C.18, Y46G5A.7, Y46G5A.8, Y47D3A.5, Y47G6A.36, Y4C6B.7, Y51A2D.13, Y51A2D.28, Y55F3BR.6, Y55F3C.9, Y57G11C.41, Y65A5A.1, Y71G12B.17, Y74C10AR.2, ZC412.3, ZC581.3, zig-10, zig-12, zipt-16, ZK1058.9, ZK1321.4, ZK563.7, ZK809.8,
ZK856.7, ZK945.8, zmp-4, zmp-5

Genes expressed here: uncertain, WBPaper00029055 (4):
- daf-19 (RFX-like transcription factor daf-19)
- dmd-10 (Doublesex- and mab-3-related transcription factor dmd-10)
- nhr-63 (Nuclear Hormone Receptor family)
- zfp-2 (Zinc finger protein zfp-2)
